Organism: Homo sapiens
Source: GeneSigDB
Tissue: Prostate
Study organism: Human
Platform: Custom cDNA Array
Source paper: PMID 18398820, table51

Genes (49):
ARG2 HPRT1 HAUS1 MLST8 THBS1 HMMR TPMT OAT DARS2 PRC1 CENPE SUSD6 TOP2A IFI16 PTHLH ACSL4 MRPL3 RFC3 CTNNAL1 MTFR2 CAV1 ITGA2 FGD6 FEN1 UBE2T
DTL VEGFC SGCB DCBLD2 CKS1B MTHFS RAB32 ARL4C CCNA2 PCNA ODC1 FAM219A PSIP1 CCN1 RAD51 CENPF TRIP13 CDK1 SERPINE2 SLC39A6 SORL1 C1orf21 GJA1 MAD2L1

Signature: Prostate_Shepherd08_50genes_4
TABLE V. Top 50GenesUp-Regulatedin CD133- Cells FromHRPC (Ratio to CD133- Benign Samples)
